GO term: vacuolar proton-transporting V-type ATPase complex assembly
Species: Sus scrofa
Database: Gene Ontology annotations
Description: The aggregation, arrangement and bonding together of a vacuolar proton-transporting V-type ATPase complex, proton-transporting two-sector ATPase complex that couples ATP hydrolysis to the transport of protons across the vacuolar membrane.
Identifier: GO:0070072
Parent terms: is a proton-transporting V-type ATPase complex assembly
Aspect: biological process
Evidence codes: IBA biological aspect of ancestor; IEA electronic annotation

Genes annotated directly (4):
- DMXL1 (Dmx like 1): involved in, IBA
- VMA12 (vacuolar ATPase assembly factor VMA12): involved in, IEA
- VMA22 (vacuolar ATPase assembly factor VMA22): involved in, IEA
- VMA21 (vacuolar ATPase assembly factor VMA21): involved in, IEA; IBA
